GO term: response to magnetism
Species: Drosophila melanogaster
Database: Gene Ontology annotations
Description: Any process that results in a change in state or activity of a cell or an organism (in terms of movement, secretion, enzyme production, gene expression, etc.) as a result of a magnetic stimulus.
Identifier: GO:0071000
Synonyms: response to magnetic stimulus
Parent terms: is a response to abiotic stimulus
Aspect: biological process
Evidence codes: IDA direct assay; IMP mutant phenotype

Genes annotated directly (2):
- cry (cryptochrome): involved in, IMP PMID:18641630; IMP PMID:20098414
- MagR (Magnetic receptor): involved in, IDA PMID:26569474
